Gene list: Human rhinovirus A77 1D
Species: Homo sapiens
Database: Enrichr library Virus-Host PPI P-HIPSTer 2020
Set type: human proteins that interact, or are predicted to interact, with a virus or viral protein
Resource: http://phipster.org/

Genes (29):
APP BAG3 BRCA1 CD8A CDK2 CSNK2A1 EP300 FN1 GRB2 GSK3B ICAM1 ITGA4 LILRB1 NPM1 SFN SRC SRPK2 STAT1 STAT3 SUMO2 TRIB3 UBC VCAM1 YWHAB YWHAE
YWHAG YWHAH YWHAQ YWHAZ
